# Scc2-Scc4 cohesin loading complex

Organism: Xenopus tropicalis
Source: Gene Ontology annotations
Aspect: cellular component
Evidence codes: IBA biological aspect of ancestor

A eukaryotically conserved heterodimeric protein complex (comprising adherin and the chromatid cohesion factor MAU2/Scc4/Ssl3) required for the loading of a cohesin, complex onto DNA.

Genes annotated directly (1):
- nipbl (NIPBL, cohesin loading factor): part of, IBA

Identifier: GO:0090694
Synonyms: Mis4-Ssl3 cohesin loading complex
Parent terms: is a SMC loading complex
